Organism: Mus musculus
Source: miEAA, GO Annotations indirect mature

microRNAs (5):
mmu-miR-133a-3p mmu-miR-17-5p mmu-miR-1a-3p mmu-miR-206-3p mmu-miR-301b-3p

microRNA set: DNA strand elongation involved in DNA replication (GO:0006271)
